Organism: Dictyostelium discoideum
Source: Gene Ontology annotations
Aspect: biological process
Evidence codes: IBA biological aspect of ancestor; IEA electronic annotation; IMP mutant phenotype

Genes annotated directly (6):
- piaA (cytosolic regulator of adenylate cyclase): involved in, IEA
- DDB_G0285919 (hypothetical protein): involved in, IBA
- raptor (HEAT repeat-containing protein): involved in, IEA; IBA
- DDB_G0279647 (hypothetical protein): involved in, IBA
- gskA (GSK family protein kinase): involved in, IMP PMID:20534815
- lst8 (WD40 repeat-containing protein): involved in, IEA; IBA

Further genes annotated to more specific terms (2):
- smg1 (PIKK family protein kinase)
- tor (FRAP subfamily protein kinase)

GO term: TOR signaling
The series of molecular signals mediated by TOR (Target of rapamycin) proteins, members of the phosphoinositide (PI) 3-kinase related kinase (PIKK) family that act as serine/threonine kinases in response to nutrient availability or growth factors.
Identifier: GO:0031929
Synonyms: target of rapamycin signaling pathway; target of rapamycin signalling pathway; TOR signal transduction; TOR signaling pathway; TOR signalling pathway
Parent terms: is a intracellular signal transduction
Child terms with annotated genes: TORC1 signaling (2); TORC2 signaling (4)
